Organism: Homo sapiens
Source: Rat Genome Database disease ontology annotations
Evidence codes: IAGP association of genotype and phenotype

Genes annotated directly (1):
- TTC7A (tetratricopeptide repeat domain 7A): IAGP from ClinVar PMID:23423984; IAGP from ClinVar PMID:24417819

Further genes annotated to more specific terms (1):
PI4KA

Disease: Gastrointestinal defects and immunodeficiency syndrome
Identifier: DOID:9009203
Synonyms: GIDID
Parent terms: is a primary immunodeficiency disease; is a gastrointestinal system disease
Child terms with annotated genes: multiple intestinal atresia (1); Gastrointestinal Defects and Immunodeficiency Syndrome 2 (1)
